idiopathic generalized epilepsy 20
Danio rerio, Alliance of Genome Resources disease annotations

A generalized epilepsy characterized by partial epilepsy, with onset usually early in the first decade of life, that evolves to include complex partial seizures and secondary generalized tonic-clonic seizures associated with focal, and sometimes diffuse, EEG abnormalities that has material basis in compound heterozygous mutation in the ZFHX3 gene on chromosome 16q22.

Identifier: DOID:0070783
Synonyms: EIG20
Parent terms: is a autosomal recessive disease; is a Idiopathic Generalized Epilepsy
Evidence codes: IEA electronic annotation

Associated genes (2):
- zfhx3b (zinc finger homeobox 3b): implicated via orthology, IEA based on ZFHX3 (Hsa)
- zfhx3a (zinc finger homeobox 3a): implicated via orthology, IEA based on ZFHX3 (Hsa)
